microRNA set: NONMMUG035861
Species: Mus musculus
Database: miEAA, NPInter mature

microRNAs (23):
mmu-miR-106a-5p mmu-miR-10a-5p mmu-miR-10b-5p mmu-miR-1197-3p mmu-miR-1224-5p mmu-miR-127-3p mmu-miR-146a-5p mmu-miR-146b-5p mmu-miR-17-5p mmu-miR-20a-5p mmu-miR-20b-5p mmu-miR-291a-3p mmu-miR-294-3p mmu-miR-295-3p mmu-miR-302d-3p mmu-miR-335-5p mmu-miR-423-3p mmu-miR-488-3p mmu-miR-497a-5p mmu-miR-615-3p mmu-miR-6240 mmu-miR-744-5p mmu-miR-93-5p
